GO term: decidualization
Species: Bos taurus
Database: Gene Ontology annotations
Description: The cellular and vascular changes occurring in the endometrium of the pregnant uterus just after the onset of blastocyst implantation. This process involves the proliferation and differentiation of the fibroblast-like endometrial stromal cells into large, polyploid decidual cells that eventually form the maternal component of the placenta.
Identifier: GO:0046697
Synonyms: decidual cell reaction
Parent terms: is a developmental process involved in reproduction; is a tissue development; is a animal gross anatomical part developmental process; part of maternal placenta development
Aspect: biological process
Evidence codes: IEA electronic annotation; ISS sequence or structural similarity

Genes annotated directly (7):
- CYP27B1 (cytochrome P450 family 27 subfamily B member 1): involved in, IEA
- DCAF13 (DDB1 and CUL4 associated factor 13): involved in, IEA
- GHRL (ghrelin and obestatin prepropeptide): involved in, ISS
- PARP1 (poly(ADP-ribose) polymerase 1): involved in, ISS
- PARP2 (poly(ADP-ribose) polymerase 2): involved in, IEA
- PTN (pleiotrophin): involved in, ISS
- TPPP3 (tubulin polymerization promoting protein family member 3): involved in, ISS; IEA
